Organism: Homo sapiens
Source: Harmonizome dataset DisGeNET Gene-Disease Associations
Set type: disease
Association: gene-disease associations curated from genetic association studies
Measurement: genetic association by data aggregation from genome-wide association and other genetic association studies

Genes (25):
FSHB, AIRE, ATM, KISS1, HS6ST1, DUSP6, CHD7, GNRHR, FGF8, PROK2, MEN1, FGF17, GNRH1, CDH23, WDR11, NSMF, TACR3, KISS1R, PRLR, TAC3, PROKR2, FGFR1, AIP, ANOS1, SPRY4

Gene set: Female Hypogonadism Syndrome
Link: https://www.disgenet.org/browser/0/1/0/C0271578
